Organism: Caenorhabditis elegans
Source: WormBase anatomy annotations

Genes expressed here (8):
- egl-18 (Putative transcription factor egl-18): WBPaper00004833
- ten-1 (EGF-like domain-containing protein;Teneurin-1;Tox-GHH domain-containing protein): WBPaper00025239
- hcp-3 (Histone H3-like centromeric protein hcp-3): uncertain, WBPaper00005281
- C25D7.10 (TPT domain-containing protein): WBPaper00040986
- fkh-4 (Forkhead box protein fkh-4): WBPaper00040986
- zip-8 (bZIP transcription factor 8): WBPaper00040986
- elt-6 (Transcription factor elt-6): WBPaper00004833
- unc-130 (Forkhead box protein unc-130): WBPaper00040986; WBPaper00004379

Structure: ABplaapapp
embryonic cell
Identifier: WBbt:0006586
Parent terms: is a embryonic cell
